Organism: Homo sapiens
Source: Harmonizome dataset ChEA Transcription Factor Binding Site Profiles
Set type: transcription factor binding site profile
Association: gene-transcription factor binding site profile associations from low-throughput or high-throughput transcription factor functional studies
Measurement: association by data aggregation

Genes (241):
COL14A1, PARPBP, DSE, DHRSX, ZNF350, OTUD7B, VCL, SOCS4, PHF20L1, FLJ45872, CCNY, RPS6KC1, RIMS2, NOTCH2, OR8K3, RIDA, CACNA2D3, LDB2, PVT1, P4HA1, LAMA2, RBFOX1, JMJD1C, FBLN5, WDR49,
LOC729458, CNBD1, HIF1A, GPHN, SRGAP3, CADPS2, ADGRG7, AGT, LRRC9, IMMT, CTNNA3, MDGA2, LOC727978, ERC2, SRGAP2C, DPY19L2P2, SPATA16, NXPE1, TIMD4, SLC10A7, ICAM3, DARS2, TAFA4, CRISPLD1, ACSL1,
FLJ39080, B3GAT2, NELL2, AGBL1, SFMBT2, AGAP10P, GRB14, LIN9, UBR4, NKAIN3, ELMO1, DNM3, NPAS3, FREM2, SGMS1, SLC38A6, KCNK9, MAP4K5, LOC100132615, SLC26A7, ADNP, FAT3, PTPRG, SBF2, ADK,
CCDC175, CNTNAP3, MCU, CNTN4, GUSBP2, LCP2, KCNN3, PTPN14, CPQ, NNT, CDH13, SRGAP2B, CFTR, DPP10, CCDC85A, CDH12, UGT3A1, OLFM2, CSPP1, GMDS, MAGI2, SCFD2, CSMD3, CLASP2, NEB,
EPHA6, HLF, ANKRD20A8P, SYT14, OR5H1, ADCY8, FHIT, RPA3, PARD3, HS6ST3, ARID5B, PLXNA4, PARD3B, RNF150, FER1L6, PTN, FUT8, FGF7P2, WASHC2C, PRAMEF14, KCTD16, KCNH1, ANO10, NELL1, MARCHF4,
PRKAR2B, RYR3, PPP2R2B, ANXA7, SAMD8, TBC1D5, ABTB3, LOC100128714, SIK2, PTK2, TNFRSF21, CNTN1, SLC16A7, CDKAL1, ULK4, DAB1, NUBPL, NR5A2, USH2A, PTPRR, CEP162, KAT6B, NCOA2, HAO2, FGF12,
NRG1, GTF2IRD1, GRIK3, ABCA9, GRIA1, IL1RAP, FAM149B1, EEF1A1, G2E3, KCND2, RTN1, TOP6BL, PRKG1, PDE11A, FBXO11, EFCAB13, WDSUB1, SCN1A, PTPRD, KCNMA1, NTNG1, MACROD2, AUTS2, LOC100133326, COLQ,
ANKRD30A, NXPH1, LOC646870, HHAT, NRP1, GHR, PCDH15, KMT2C, NFE2L2, SLC22A15, CNIH1, SYT2, CEP170, FGF7, SLIT3, PCDH7, MYLK, LOC730234, PPP3CB, NLGN1, JAKMIP2, GALNT18, OPCML, DGKB, MYRIP,
LYPLAL1, PRDM14, XYLT1, TPK1, BABAM2, ROBO1, RGPD1, PHACTR1, PCSK2, LOC100128898, GSDMC, TAFA1, ADGRB3, LOC100132352, MLIP, NSMCE2, SNAP25, SLC35F4, ZNG1B, CLSTN2, MAL2, KCNB2, MMP16, SRPK2, VPS8,
CCBE1, SNRPN, ABCC3, PI15, TGFA, FAM227B, BICC1, NPSR1, LGR5, ANK3, PCNX1, DDHD1, SSPN, SLAMF1, OR13K1P, MUC16

Gene set: GBX2-23144817-PC3-HUMAN
Study: PMID:23144817
